GO term: cytoplasmic translational initiation
Species: Candida parapsilosis CDC317
Database: Gene Ontology annotations
Description: The process preceding formation of the peptide bond between the first two amino acids of a protein in the cytoplasm. This includes the formation of a complex of the ribosome, mRNA or circRNA, and an initiation complex that contains the first aminoacyl-tRNA.
Identifier: GO:0002183
Parent terms: is a translational initiation; part of cytoplasmic translation
Child terms with annotated genes: formation of translation preinitiation complex (1)
Aspect: biological process
Evidence codes: IEA electronic annotation

Genes annotated directly: acts upstream of or within, IEA (8):
- TIF (translation initiation factor eIF4A)
- DED1 (DEAD-box ATP-dependent RNA helicase)
- GCD1 (translation initiation factor eIF2B subunit gamma)
- GCN3 (translation initiation factor eIF2B subunit alpha)
- GCD6 (translation initiation factor eIF2B catalytic subunit epsilon)
- CPAR2_101280 (uncharacterized protein)
- GCD7 (translation initiation factor eIF2B subunit beta)
- GCD2 (translation initiation factor eIF2B subunit delta)

Further genes annotated to more specific terms (1):
CPAR2_502370
